cytosol (part 1 of 4)
Schizosaccharomyces pombe, Gene Ontology annotations

The part of the cytoplasm that does not contain organelles but which does contain other particulate matter, such as protein complexes.

Identifier: GO:0005829
Parent terms: is a cellular anatomical structure; part of cytoplasm
Child terms with annotated genes: phosphopyruvate hydratase complex (2); chaperonin-containing T-complex (8); 6-phosphofructokinase complex (1); ribonucleoside-diphosphate reductase complex (2); 3-isopropylmalate dehydratase complex (1); cytosolic ribosome (145); TSC1-TSC2 complex (3); ER membrane insertion complex (3); Las1 complex (4); sulfurtransferase complex (9)
Aspect: cellular component
Evidence codes: EXP inferred from experiment; HDA high-throughput direct assay; IBA biological aspect of ancestor; IC inferred by curator; IDA direct assay; IEA electronic annotation; IGI genetic interaction; IPI physical interaction; ISO sequence orthology; ISS sequence or structural similarity; NAS non-traceable author statement; TAS traceable author statement

Genes annotated directly (2064):
- rpb8: is active in, HDA PMID:16823372
- ste11: is active in, HDA PMID:16823372
- gpp74: is active in, HDA PMID:16823372; IDA PMID:32918581; IBA | located in, IEA
- gcn3: is active in, HDA PMID:16823372 | located in, IEA
- sib2: is active in, HDA PMID:16823372
- SPOM_SPBC8E4.04: is active in, HDA PMID:16823372; IBA
- SPOM_SPCC777.06C: is active in, HDA PMID:16823372
- ssp1: is active in, HDA PMID:16823372
- ppk26: is active in, HDA PMID:16823372
- urg3: is active in, HDA PMID:16823372
- psf2: is active in, HDA PMID:16823372
- sin1: is active in, HDA PMID:16823372
- ubc1: is active in, HDA PMID:16823372
- cyr1: is active in, IDA PMID:16489217
- SPOM_SPBC9B6.11C: is active in, HDA PMID:16823372
- nbp35: is active in, HDA PMID:16823372; IBA
- mob1: is active in, HDA PMID:16823372
- arg82: is active in, HDA PMID:16823372
- sec2302: is active in, HDA PMID:16823372
- SPOM_SPAC13C5.04: is active in, HDA PMID:16823372; IBA
- SPOM_SPAC11H11.03C: is active in, HDA PMID:16823372
- ubc7: is active in, HDA PMID:16823372
- rpl22: is active in, HDA PMID:16823372
- rba50: is active in, HDA PMID:16823372
- sec21: is active in, HDA PMID:16823372
- apc10: is active in, HDA PMID:16823372
- fmd3: is active in, HDA PMID:16823372; IBA
- tif302: is active in, HDA PMID:16823372
- SPOM_SPAC57A10.07: is active in, HDA PMID:16823372
- mta1: is active in, HDA PMID:16823372; IBA
- ssb2 (single-stranded DNA-binding protein Ssb2): is active in, HDA PMID:16823372
- tef3: is active in, HDA PMID:16823372 | located in, IEA
- rps2802: is active in, HDA PMID:16823372
- rgf2: is active in, HDA PMID:16823372
- cct3: is active in, HDA PMID:16823372
- nup44: is active in, HDA PMID:16823372
- trs23: is active in, HDA PMID:16823372
- dmc1: is active in, HDA PMID:16823372
- SPOM_SPAPB24D3.08C (NADP-dependent oxidoreductase): is active in, HDA PMID:16823372
- git7: is active in, HDA PMID:16823372
- jmj3: is active in, HDA PMID:16823372
- gpm1: is active in, HDA PMID:16823372; IBA
- rpl902: is active in, HDA PMID:16823372
- rna4: is active in, HDA PMID:16823372
- dic1: is active in, HDA PMID:16823372
- SPOM_SPBC13G1.15C: is active in, HDA PMID:16823372
- pfd3: is active in, HDA PMID:16823372
- abh1: is active in, HDA PMID:16823372
- ekc1: is active in, HDA PMID:16823372; IBA
- hsp3102: is active in, HDA PMID:16823372
- sfc1: is active in, HDA PMID:16823372
- tif313: is active in, HDA PMID:16823372
- rsc9: is active in, HDA PMID:16823372
- scn3: is active in, HDA PMID:16823372
- ppk22: is active in, HDA PMID:16823372
- ubp15: is active in, HDA PMID:16823372; IBA
- SPOM_SPAC1952.08C: is active in, HDA PMID:16823372
- irc6: is active in, HDA PMID:16823372
- swt1: is active in, HDA PMID:16823372
- SPOM_SPAC1039.06: is active in, HDA PMID:16823372
- sui1: is active in, HDA PMID:16823372
- pfd1: is active in, HDA PMID:16823372
- vma7: is active in, HDA PMID:16823372
- rem1 (meiosis specific cyclin Rem1): is active in, HDA PMID:16823372
- gsk3 (serine/threonine protein kinase Gsk3): is active in, HDA PMID:16823372
- tif308: is active in, HDA PMID:16823372
- hsp90 (Hsp90 chaperone): is active in, HDA PMID:16823372; IBA
- dph2: is active in, HDA PMID:16823372
- apl3: is active in, HDA PMID:16823372
- his6: is active in, HDA PMID:16823372
- isd11: is active in, HDA PMID:16823372
- SPOM_SPAC16E8.18: is active in, HDA PMID:16823372
- his7: is active in, HDA PMID:16823372
- sti1: is active in, HDA PMID:16823372
- sir1 (sulfite reductase beta subunit Sir1): is active in, HDA PMID:16823372
- urg2: is active in, HDA PMID:16823372
- rpl302: is active in, HDA PMID:16823372
- rps1801: is active in, HDA PMID:16823372; IBA
- sts5: is active in, HDA PMID:16823372
- SPOM_SPBC1683.04: is active in, HDA PMID:16823372
- cut4: is active in, HDA PMID:16823372
- SPOM_SPAC30C2.08: is active in, HDA PMID:16823372
- imp1 (importin alpha family nuclear import signal receptor adaptor Imp1): is active in, HDA PMID:16823372
- rga1: is active in, HDA PMID:16823372
- rei1 (ribosome biogenesis protein): is active in, HDA PMID:16823372; IBA
- trp1: is active in, HDA PMID:16823372
- trs1: is active in, HDA PMID:16823372
- cdc24: is active in, HDA PMID:16823372
- SPOM_SPAC922.04: is active in, HDA PMID:16823372
- mpg2: is active in, HDA PMID:16823372
- odr1 (haloacid dehalogenase-like hydrolase): is active in, HDA PMID:16823372; IBA
- fba1: is active in, HDA PMID:16823372; IBA
- ntu2: is active in, HDA PMID:16823372
- SPOM_SPAC15A10.07: is active in, HDA PMID:16823372
- rqc1: is active in, HDA PMID:16823372
- rps2801: is active in, HDA PMID:16823372
- elp3: is active in, HDA PMID:16823372
- SPOM_SPAC3H8.04 (chromosome segregation protein): is active in, HDA PMID:16823372
- rnh203: is active in, HDA PMID:16823372
- hcn1: is active in, HDA PMID:16823372
- sly1: is active in, HDA PMID:16823372
- sfr1 (DNA recombination mediator Sfr1): is active in, HDA PMID:16823372
- obr1: is active in, HDA PMID:16823372
- SPOM_SPCC1620.12C: is active in, HDA PMID:16823372
- bit2: is active in, HDA PMID:16823372
- pek1: is active in, HDA PMID:16823372
- pyr1: is active in, HDA PMID:16823372; IBA
- pre1: is active in, HDA PMID:16823372; IBA
- mug184: is active in, HDA PMID:16823372
- cnd3: is active in, HDA PMID:16823372
- SPOM_SPBC56F2.07C: is active in, HDA PMID:16823372
- sdj1: is active in, HDA PMID:16823372; IDA PMID:26152728
- ubc13: is active in, HDA PMID:16823372 | located in, IEA
- rpl31: is active in, HDA PMID:16823372
- gsk31: is active in, HDA PMID:16823372
- vps45: is active in, HDA PMID:16823372
- mcm5: is active in, HDA PMID:16823372
- pcn1: is active in, HDA PMID:16823372
- cct6: is active in, HDA PMID:16823372
- nup85 (nucleoporin Nup85): is active in, HDA PMID:16823372
- SPOM_SPCC297.05: is active in, HDA PMID:16823372
- dhd1: is active in, HDA PMID:16823372
- pup3: is active in, HDA PMID:16823372; IBA
- SPOM_SPAC22H10.02: is active in, HDA PMID:16823372
- mog1 (Ran GTPase-binding protein Mog1): is active in, HDA PMID:16823372
- mtr3: is active in, HDA PMID:16823372
- SPOM_SPAC27F1.10: is active in, HDA PMID:16823372
- trl1 (tRNA ligase Trl1): is active in, HDA PMID:16823372
- pof6 (exocyst complex subunit Exo5-like, F-box protein Pof6): is active in, HDA PMID:16823372
- mtd1: is active in, HDA PMID:16823372; IBA
- ssr1: is active in, HDA PMID:16823372
- SPOM_SPBC1773.13: is active in, HDA PMID:16823372
- SPOM_SPACUNK4.17: is active in, HDA PMID:16823372
- glo2: is active in, HDA PMID:16823372
- zta1: is active in, HDA PMID:16823372; IBA | located in, IEA
- cfh4 (chitin synthase regulatory factor): is active in, HDA PMID:16823372
- mug20: is active in, HDA PMID:16823372
- rps2501: is active in, HDA PMID:16823372
- tfb1: is active in, HDA PMID:16823372
- fum1: is active in, ISS
- SPOM_SPAC18B11.11: is active in, HDA PMID:16823372
- rdl1: is active in, HDA PMID:16823372
- byr3: is active in, HDA PMID:16823372
- tmp1: is active in, HDA PMID:16823372
- ret2: is active in, HDA PMID:16823372
- hrr1: is active in, HDA PMID:16823372
- taf10: is active in, HDA PMID:16823372
- ect1: is active in, HDA PMID:16823372
- rtc5: is active in, HDA PMID:16823372
- srx1: is active in, HDA PMID:16823372; IBA
- pca1: is active in, HDA PMID:16823372
- rps001: is active in, HDA PMID:16823372
- SPOM_SPCC895.08C: is active in, HDA PMID:16823372
- wrs1: is active in, HDA PMID:16823372
- pam1: is active in, HDA PMID:16823372
- uck2: is active in, HDA PMID:16823372
- SPOM_SPAC29B12.13: is active in, HDA PMID:16823372
- rps002: is active in, HDA PMID:16823372
- rhp6: is active in, HDA PMID:16823372
- hom2: is active in, HDA PMID:16823372 | located in, IEA
- upf1: is active in, HDA PMID:16823372
- rpl4101: is active in, HDA PMID:16823372
- otu2: is active in, HDA PMID:16823372
- SPOM_SPBC19C7.04C: is active in, HDA PMID:16823372
- atb2: is active in, HDA PMID:16823372
- sld5: is active in, HDA PMID:16823372
- SPOM_SPBC8E4.05C: is active in, HDA PMID:16823372
- vps38 (phophatidylinositol 3-kinase complex subunit Vps38): is active in, HDA PMID:16823372
- sfb3: is active in, HDA PMID:16823372
- sea2: is active in, HDA PMID:16823372
- dhm2: is active in, HDA PMID:16823372 | located in, IEA
- SPOM_SPAC694.04C (uncharacterized protein): is active in, HDA PMID:16823372
- wdr21: is active in, HDA PMID:16823372
- ypp1: is active in, HDA PMID:16823372
- ure7: is active in, HDA PMID:16823372
- fap2: is active in, HDA PMID:16823372
- SPOM_SPBC21C3.15C: is active in, HDA PMID:16823372
- rpn1301: is active in, HDA PMID:16823372
- erg12: is active in, HDA PMID:16823372; IBA
- nhm1: is active in, HDA PMID:16823372
- plo1 (Polo kinase Plo1): is active in, HDA PMID:16823372
- the13: is active in, HDA PMID:16823372
- SPOM_SPAC186.02C: is active in, HDA PMID:16823372
- rpl3202 (60S ribosomal protein eL32): is active in, HDA PMID:16823372
- rfc4: is active in, HDA PMID:16823372
- emc3: is active in, HDA PMID:16823372
- adh8: is active in, HDA PMID:16823372
- SPOM_SPBC12C2.03C: is active in, HDA PMID:16823372; IBA
- qns1: is active in, HDA PMID:16823372
- fol3: is active in, HDA PMID:16823372; IBA
- spn3: is active in, HDA PMID:16823372; IBA
- spd1 (ribonucleotide reductase (RNR) inhibitor): is active in, HDA PMID:16823372
- SPOM_SPBC4B4.12C: is active in, HDA PMID:16823372
- mad3: is active in, HDA PMID:16823372
- zfs1: is active in, HDA PMID:16823372
- not1 (CCR4-Not complex subunit Not1): is active in, HDA PMID:16823372
- cip1: is active in, HDA PMID:16823372
- sgt2: is active in, HDA PMID:16823372
- ppk11: is active in, HDA PMID:16823372
- alp41: is active in, HDA PMID:16823372
- osh2: is active in, HDA PMID:16823372; IBA
- exg3: is active in, HDA PMID:16823372
- rvb2: is active in, HDA PMID:16823372
- rns1: is active in, HDA PMID:16823372
- rpl1202: is active in, HDA PMID:16823372
- fap7: is active in, HDA PMID:16823372
- ura1: is active in, HDA PMID:16823372; IBA
- ste20: is active in, HDA PMID:16823372; IDA PMID:31477575
- SPOM_SPAC607.06C: is active in, HDA PMID:16823372
- dys1: is active in, HDA PMID:16823372
- dlc1: is active in, HDA PMID:16823372
- aif1: is active in, HDA PMID:16823372
- zym1: is active in, HDA PMID:16823372
- spf1: is active in, HDA PMID:16823372
- rpl2001: is active in, HDA PMID:16823372
- cdc4: is active in, HDA PMID:16823372
- naa25: is active in, HDA PMID:16823372
- SPOM_SPAC16A10.03C: is active in, HDA PMID:16823372
- trs31: is active in, HDA PMID:16823372
- SPOM_SPAC25B8.10 (trans-aconitate 3-methyltransferase): is active in, HDA PMID:16823372
- SPOM_SPCC16A11.15C: is active in, HDA PMID:16823372
- ipk1: is active in, HDA PMID:16823372
- cul1: is active in, HDA PMID:16823372
- plb4: is active in, HDA PMID:16823372; IBA
- yth1: is active in, HDA PMID:16823372
- rpl401: is active in, HDA PMID:16823372
- mak1: is active in, HDA PMID:16823372; IDA PMID:20919928; IDA (existence overlaps cellular response to oxidative stress) PMID:20919928
- rpl3001: is active in, HDA PMID:16823372
- pnc1: is active in, HDA PMID:16823372
- sim4: is active in, HDA PMID:16823372
- nup107: is active in, HDA PMID:16823372
- pha2 (prephenate dehydratase Pha2): is active in, HDA PMID:16823372
- elp2: is active in, HDA PMID:16823372
- cca1: is active in, EXP PMID:30528393
- sec24: is active in, HDA PMID:16823372
- rps602: is active in, HDA PMID:16823372
- gtr1: is active in, HDA PMID:16823372
- rpp103: is active in, HDA PMID:16823372
- ies4: is active in, HDA PMID:16823372
- pex3: is active in, HDA PMID:16823372
- tnr3 (thiamine diphosphokinase Tnr3/ Nudix hydrolase fusion protein): is active in, HDA PMID:16823372; IBA
- SPOM_SPAC3G6.07: is active in, HDA PMID:16823372
- cct4: is active in, HDA PMID:16823372
- get4: is active in, HDA PMID:16823372; IBA
- pre9: is active in, HDA PMID:16823372; IBA
- nxt3: is active in, HDA PMID:16823372; IBA
- paf1: is active in, HDA PMID:16823372
- ubp9: is active in, HDA PMID:16823372; IBA
- prw1: is active in, HDA PMID:16823372
- nhp6: is active in, HDA PMID:16823372
- naa30: is active in, HDA PMID:16823372
- yaf9: is active in, HDA PMID:16823372
- spb70: is active in, HDA PMID:16823372
- ptc2: is active in, HDA PMID:16823372 | located in, IEA
- ssu72: is active in, HDA PMID:16823372
- ypt7: is active in, HDA PMID:16823372
- SPOM_SPBC1773.03C: is active in, HDA PMID:16823372
- eti1: is active in, HDA PMID:16823372
- sds22: is active in, HDA PMID:16823372
- SPOM_SPAC17A5.05C: is active in, HDA PMID:16823372
- iec1: is active in, HDA PMID:16823372
- psm3: is active in, HDA PMID:16823372
- SPOM_SPAC644.09: is active in, HDA PMID:16823372
- zwf1 (glucose-6-phosphate 1-dehydrogenase): is active in, HDA PMID:16823372; IBA | located in, IEA
- SPOM_SPBC18H10.05: is active in, HDA PMID:16823372
- drp1: is active in, HDA PMID:16823372
- SPOM_SPCC13B11.03C: is active in, HDA PMID:16823372
- nse2: is active in, HDA PMID:16823372
- gih35: is active in, HDA PMID:16823372
- SPOM_SPBPB2B2.05: is active in, HDA PMID:16823372
- ymr1: is active in, HDA PMID:16823372
- bet4: is active in, HDA PMID:16823372
- rtr1: is active in, HDA PMID:16823372
- prp11 (ATP-dependent RNA helicase Prp11): is active in, HDA PMID:16823372
- elp6: is active in, HDA PMID:16823372
- SPOM_SPAC11E3.14: is active in, HDA PMID:16823372
- rst2: is active in, HDA PMID:16823372; IDA (existence overlaps cellular response to glucose stimulus) PMID:33400299
- met26: is active in, HDA PMID:16823372; IBA
- SPOM_SPBC1271.03C: is active in, HDA PMID:16823372
- SPOM_SPAC22H10.08: is active in, HDA PMID:16823372
- whi5: is active in, HDA PMID:16823372
- tcg1: is active in, HDA PMID:16823372
- rpc10: is active in, HDA PMID:16823372
- pwp2: is active in, HDA PMID:16823372
- atd1: is active in, HDA PMID:16823372
- erg10: is active in, HDA PMID:16823372
- rqt4: is active in, HDA PMID:16823372 | located in, IEA
- rok1: is active in, HDA PMID:16823372
- csk1: is active in, HDA PMID:16823372; IBA
- rpb10 (DNA-directed RNA polymerase subunit Rpb10): is active in, HDA PMID:16823372
- SPOM_SPBC18E5.01 (cycloisomerase 2 family protein): is active in, HDA PMID:16823372
- cut15: is active in, ISO PMID:7622450
- bcp1: is active in, HDA PMID:16823372
- rpl301: is active in, HDA PMID:16823372
- ypt3 (Rab11 family GTPase Ypt3): is active in, HDA PMID:16823372
- SPOM_SPAC513.07: is active in, HDA PMID:16823372
- rpl901: is active in, HDA PMID:16823372
- ddb1: is active in, HDA PMID:16823372
- pgk1 (phosphoglycerate kinase Pgk1): is active in, HDA PMID:16823372; IBA
- pre8: is active in, HDA PMID:16823372
- cdc45: is active in, HDA PMID:16823372
- swd22: is active in, HDA PMID:16823372
- csr103 (sec14 family protein): is active in, HDA PMID:16823372
- trr1: is active in, HDA PMID:16823372; IBA
- fub1: is active in, HDA PMID:16823372
- alp6: is active in, HDA PMID:16823372
- set8: is active in, HDA PMID:16823372; IBA
- SPOM_SPBC8D2.18C: is active in, HDA PMID:16823372; IBA
- wis2: is active in, HDA PMID:16823372
- mik1: is active in, HDA PMID:16823372
- pgl1: is active in, HDA PMID:16823372; IBA
- aps2: is active in, HDA PMID:16823372
- sua1: is active in, HDA PMID:16823372
- mto2 (gamma tubulin complex linker Mto2): is active in, HDA PMID:16823372
- rpl35A02: is active in, HDA PMID:16823372
- SPOM_SPAC5H10.04 (NADPH dehydrogenase): is active in, HDA PMID:16823372
- kti12 (elongator complex-associated protein Kti2): is active in, HDA PMID:16823372
- aha1: is active in, HDA PMID:16823372; IBA
- pef1: is active in, HDA PMID:16823372
- naa10: is active in, HDA PMID:16823372
- gfh1: is active in, HDA PMID:16823372
- rps1602: is active in, HDA PMID:16823372
- mmd1: is active in, HDA PMID:16823372
- ppk6: is active in, HDA PMID:16823372; IBA
- dal2: is active in, HDA PMID:16823372
- SPOM_SPBC11C11.06C: is active in, HDA PMID:16823372
- trm112: is active in, HDA PMID:16823372
- rpl502 (60S ribosomal protein L5): is active in, HDA PMID:16823372
- aip1: is active in, HDA PMID:16823372
- SPOM_SPAC18B11.03C: is active in, HDA PMID:16823372
- spo9: is active in, HDA PMID:16823372; IBA
- sac32: is active in, HDA PMID:16823372
- pho7: is active in, HDA PMID:16823372
- mal2: is active in, HDA PMID:16823372
- arp8: is active in, HDA PMID:16823372
- dip2: is active in, HDA PMID:16823372
- cdc123: is active in, HDA PMID:16823372
- rad55: is active in, HDA PMID:16823372
- rog1: is active in, HDA PMID:16823372
- gyp10: is active in, HDA PMID:16823372
- SPOM_SPAC24B11.05: is active in, HDA PMID:16823372
- SPOM_SPBC83.16C: is active in, HDA PMID:16823372
- cct1 (chaperonin-containing T-complex alpha subunit Cct1): is active in, HDA PMID:16823372
- SPOM_SPAC19G12.09: is active in, HDA PMID:16823372; IBA
- slr1: is active in, HDA PMID:16823372; IBA
- set7: is active in, HDA PMID:16823372
- mkt1 (post-transcriptional RNA stability regulator Mkt1): is active in, HDA PMID:16823372
- rpl1001: is active in, HDA PMID:16823372
- sfp1: is active in, HDA PMID:16823372
- SPOM_SPCC737.07C (DNA polymerase alpha-associated DNA helicase A): is active in, HDA PMID:16823372
- plc1: is active in, HDA PMID:16823372
- atg3: is active in, HDA PMID:16823372; IBA
- dph4: is active in, HDA PMID:16823372; IBA
- SPOM_SPBC685.08: is active in, HDA PMID:16823372
- rpp201: is active in, HDA PMID:16823372
- get3: is active in, HDA PMID:16823372
- fra2: is active in, IDA PMID:25806539; IBA | located in, IEA
- ync13: is active in, HDA PMID:16823372
- SPOM_SPCC1672.01: is active in, HDA PMID:16823372
- rpn10: is active in, HDA PMID:16823372
- ypt4: is active in, HDA PMID:16823372
- mub1: is active in, HDA PMID:16823372
- dom34: is active in, HDA PMID:16823372
- glo1: is active in, HDA PMID:16823372
- SPOM_SPCC191.01: is active in, HDA PMID:16823372
- ubp5: is active in, HDA PMID:16823372; IBA
- rps1901: is active in, HDA PMID:16823372
- ade8: is active in, HDA PMID:16823372; IBA
- rgf3: is active in, HDA PMID:16823372
- rpc34: is active in, HDA PMID:16823372
- rpl3702: is active in, HDA PMID:16823372
- cmk1: is active in, HDA PMID:16823372
- peg1: is active in, HDA PMID:16823372
- ned8: is active in, HDA PMID:16823372
- SPOM_SPCC1183.02: is active in, HDA PMID:16823372
- sfi1: is active in, HDA PMID:16823372
- taf3: is active in, HDA PMID:16823372
- rcn1: is active in, HDA PMID:16823372
- mlh1: is active in, HDA PMID:16823372
- srm1: is active in, HDA PMID:16823372; IBA
- set9: is active in, HDA PMID:16823372
- rpl3002: is active in, HDA PMID:16823372
- SPOM_SPBP4H10.12: is active in, HDA PMID:16823372
- pac4: is active in, HDA PMID:16823372
- SPOM_SPBC609.01: is active in, HDA PMID:16823372
- spc24: is active in, HDA PMID:16823372
- SPOM_SPBC428.12C: is active in, HDA PMID:16823372
- tms1: is active in, HDA PMID:16823372; IBA
- dhm1 (ankyrin repeat-containing protein): is active in, HDA PMID:16823372
- ucp3: is active in, HDA PMID:16823372
- sqs1: is active in, HDA PMID:16823372
- SPOM_SPAC22F8.05: is active in, HDA PMID:16823372
- rex2: is active in, HDA PMID:16823372
- rfc5: is active in, HDA PMID:16823372
- btb2: is active in, HDA PMID:16823372
- rnc1: is active in, HDA PMID:16823372
- caf1: is active in, HDA PMID:16823372
- lsb1: is active in, IDA PMID:26542710
- apc2: is active in, HDA PMID:16823372
- vps1301: is active in, HDA PMID:16823372
- tti2: is active in, HDA PMID:16823372
- SPOM_SPAC1F12.06C: is active in, HDA PMID:16823372
- ppx1: is active in, HDA PMID:16823372
- srp72: is active in, HDA PMID:16823372
- utp15: is active in, HDA PMID:16823372
- nup131: is active in, HDA PMID:16823372
- mex67: is active in, HDA PMID:16823372
- rhb1: is active in, HDA PMID:16823372
- vgl1: is active in, HDA PMID:16823372
- trs8502: is active in, HDA PMID:16823372
- tif306: is active in, HDA PMID:16823372
- SPOM_SPBC530.07C: is active in, HDA PMID:16823372; IBA
- apc13: is active in, HDA PMID:16823372
- cdb4: is active in, HDA PMID:16823372
- ncs1: is active in, HDA PMID:16823372
- dut1: is active in, HDA PMID:16823372
- rrn6: is active in, HDA PMID:16823372
- dcp1: is active in, HDA PMID:16823372
- SPOM_SPBC21B10.08C: is active in, HDA PMID:16823372
- rpl2402: is active in, HDA PMID:16823372
- rqc2 (ribosome quality control complex subunit Rqc2): is active in, HDA PMID:16823372
- rps801: is active in, HDA PMID:16823372
- isn1: is active in, HDA PMID:16823372
- arx1: is active in, HDA PMID:16823372
- dbp9 (ATP-dependent RNA helicase Dbp9): is active in, HDA PMID:16823372
- SPOM_SPBC1A4.11C: is active in, HDA PMID:16823372
- spo4 (serine/threonine protein kinase (DDK family) Spo4): is active in, HDA PMID:16823372
- cda1: is active in, HDA PMID:16823372
- gti1: is active in, HDA PMID:16823372
- cdc5: is active in, IDA (existence overlaps meiotic anaphase II) PMID:20970342
- imp2: is active in, HDA PMID:16823372
- rps27: is active in, HDA PMID:16823372
- sck2: is active in, HDA PMID:16823372
- pre3: is active in, HDA PMID:16823372; IBA
- pho2: is active in, HDA PMID:16823372
- rib1: is active in, HDA PMID:16823372
- exo8: is active in, HDA PMID:16823372
- rpl4301: is active in, HDA PMID:16823372
- glt1: is active in, HDA PMID:16823372
- din1: is active in, HDA PMID:16823372; IBA
- aro2: is active in, HDA PMID:16823372; IBA
- ryh1: is active in, HDA PMID:16823372 | located in, IEA
- rpl4102: is active in, HDA PMID:16823372
- lsg1: is active in, HDA PMID:16823372
- idi1: is active in, HDA PMID:16823372
- mal1: is active in, HDA PMID:16823372
- mug160: is active in, HDA PMID:16823372; IBA
- rpl2102: is active in, HDA PMID:16823372
- pol5: is active in, HDA PMID:16823372
- cid1 (terminal uridylyltransferase Cid1): is active in, HDA PMID:16823372
- SPOM_SPBC17A3.08 (deoxyribonuclease Tat-D): is active in, HDA PMID:16823372
- SPOM_SPAC24H6.08 (uncharacterized protein): is active in, HDA PMID:16823372
- vps11: is active in, HDA PMID:16823372
- SPOM_SPBC20F10.03: is active in, HDA PMID:16823372
- upf2: is active in, HDA PMID:16823372
- atg16: is active in, HDA PMID:16823372
- spn7: is active in, HDA PMID:16823372; IBA
- hub1: is active in, HDA PMID:16823372; IBA
- SPOM_SPBPB10D8.02C: is active in, HDA PMID:16823372
- osh6: is active in, HDA PMID:16823372; IBA
- nrs1: is active in, HDA PMID:16823372
- set6: is active in, HDA PMID:16823372
- rps3002: is active in, HDA PMID:16823372 | located in, IEA
- cdc31: is active in, HDA PMID:16823372
- thi201: is active in, HDA PMID:16823372; IBA
- cps3: is active in, HDA PMID:16823372
- msh6: is active in, HDA PMID:16823372
- gaf1: is active in, HDA PMID:16823372; IDA (existence overlaps single-celled organism vegetative growth phase) PMID:27227887
- ppi1: is active in, HDA PMID:16823372
- uch1: is active in, HDA PMID:16823372
- mba1: is active in, HDA PMID:16823372
- rec14: is active in, HDA PMID:16823372
- rpn1302: is active in, HDA PMID:16823372
- dph7: is active in, HDA PMID:16823372
- cdc73: is active in, HDA PMID:16823372
- scl1: is active in, HDA PMID:16823372
- spe2: is active in, HDA PMID:16823372; IBA
- tsr401: is active in, HDA PMID:16823372 | located in, IEA
- rps5: is active in, HDA PMID:16823372
- mtl16: is active in, HDA PMID:16823372
- rpb9: is active in, HDA PMID:16823372
- cgs2: is active in, HDA PMID:16823372
- sap49 (U2 snRNP-associated RNA-binding protein Sap49): is active in, HDA PMID:16823372
- pof7: is active in, HDA PMID:16823372
- SPOM_SPAC1805.10: is active in, HDA PMID:16823372
- SPOM_SPAC25B8.09: is active in, HDA PMID:16823372
- enp2: is active in, HDA PMID:16823372
- SPOM_SPAC11D3.14C: is active in, HDA PMID:16823372; IBA
- htr11: is active in, HDA PMID:16823372
- rdh54: is active in, HDA PMID:16823372
- rho3: is active in, HDA PMID:16823372; IBA
- rpl3402: is active in, HDA PMID:16823372
- elp4 (elongator complex subunit Elp4): is active in, HDA PMID:16823372
- SPOM_SPCC320.06: is active in, HDA PMID:16823372
- txl1: is active in, HDA PMID:16823372; IBA
- ubp3: is active in, HDA PMID:16823372; IBA
- urm1: is active in, HDA PMID:16823372 | located in, IEA
- SPOM_SPBC15D4.13C: is active in, HDA PMID:16823372
- fol2: is active in, HDA PMID:16823372
- mtr10: is active in, HDA PMID:16823372
- pdc202: is active in, HDA PMID:16823372; IBA
- xks1: is active in, HDA PMID:16823372; IBA
- SPOM_SPCC4G3.03: is active in, HDA PMID:16823372
- meu32: is active in, HDA PMID:16823372
- SPOM_SPAC18B11.09C: is active in, HDA PMID:16823372
- nat1: is active in, HDA PMID:16823372
- ssr3: is active in, HDA PMID:16823372
- SPOM_SPAC977.15: is active in, HDA PMID:16823372
- mpd2: is active in, HDA PMID:16823372; IBA
- csx1: is active in, HDA PMID:16823372
- SPOM_SPAC19B12.07C: is active in, HDA PMID:16823372
- zrg17: is active in, HDA PMID:16823372
- tip1: is active in, HDA PMID:16823372
- SPOM_SPAC922.06: is active in, HDA PMID:16823372
- hpz2 (zf PARP type zinc finger protein Hpz2): is active in, HDA PMID:16823372
- dlc2: is active in, HDA PMID:16823372
- rio1: is active in, HDA PMID:16823372; IBA
- lys7: is active in, HDA PMID:16823372; IBA
- SPOM_SPCPB16A4.06C: is active in, HDA PMID:16823372
- SPOM_SPAC694.02: is active in, HDA PMID:16823372
- hnt3: is active in, HDA PMID:16823372
- met6: is active in, HDA PMID:16823372
- vam6: is active in, HDA PMID:16823372
- glc8: is active in, HDA PMID:16823372
- tif52: is active in, HDA PMID:16823372
- met17: is active in, HDA PMID:16823372
- atg7: is active in, HDA PMID:16823372
- rrn11: is active in, HDA PMID:16823372
- chr4: is active in, HDA PMID:16823372 | located in, IEA
- npa3: is active in, HDA PMID:16823372
- fbh1: is active in, HDA PMID:16823372
- cdc37: is active in, HDA PMID:16823372
- stg1: is active in, HDA PMID:16823372
- atg5: is active in, HDA PMID:16823372
- snx41: is active in, HDA PMID:16823372
- rps29: is active in, HDA PMID:16823372
- puf2: is active in, HDA PMID:16823372
- rps502: is active in, HDA PMID:16823372
- rpn2: is active in, HDA PMID:16823372
- SPOM_SPAC1B3.01C: is active in, HDA PMID:16823372
- tef101: is active in, HDA PMID:16823372
- rpt1: is active in, HDA PMID:16823372
- paa1 (serine/threonine protein phosphatase PP2A scaffold subunit Paa1): is active in, HDA PMID:16823372; IBA
- atx1: is active in, HDA PMID:16823372; IBA
- top1 (DNA topoisomerase I): is active in, IDA (existence overlaps meiotic anaphase II) PMID:20970342
- SPOM_SPAC27F1.05C: is active in, HDA PMID:16823372
- uaf2: is active in, HDA PMID:16823372
- ist1: is active in, HDA PMID:16823372
